regulation of microtubule polymerization or depolymerization (GO:0031110)
Caenorhabditis elegans, WormEnrichr library GO Biological Process AutoRIF

Set type: genes linked to the term through PubMed papers that mention both

Genes (49):
aip-1, air-1, alfa-1, atn-1, B0280.11, cebp-1, ced-1, ced-10, ced-6, chc-1, dbn-1, dlk-1, dyn-1, ehbp-1, epn-1, ger-1, goa-1, gpa-16, gpr-1, gpr-2, hip-1, klp-7, mec-12, mec-7, mig-2,
mkk-4, mlc-4, nsy-1, plk-1, pmk-3, ptrn-1, spd-2, spd-5, tac-1, tir-1, tpxl-1, unc-33, unc-40, unc-43, unc-5, unc-6, unc-60, unc-73, unc-78, unc-87, wdr-46, zyg-12, zyg-8, zyg-9
